TG(20:4(8Z,11Z,14Z,17Z)/18:3(6Z,9Z,12Z)/22:5(7Z,10Z,13Z,16Z,19Z))
Homo sapiens, Harmonizome dataset HMDB Metabolites of Enzymes

Link: http://www.hmdb.ca/metabolites/HMDB55618
Set type: metabolite
Association: protein-metabolite associations by manual literature curation
Measurement: association by literature curation

Genes (34):
- APOA1 (apolipoprotein A1)
- APOA4 (apolipoprotein A4)
- APOA5 (apolipoprotein A5)
- APOB (apolipoprotein B)
- APOC3 (apolipoprotein C3)
- APOE (apolipoprotein E)
- CD36 (CD36 molecule (CD36 blood group))
- CEL (carboxyl ester lipase)
- CES1 (carboxylesterase 1)
- CETP (cholesteryl ester transfer protein)
- CPT1A (carnitine palmitoyltransferase 1A)
- CPT1B (carnitine palmitoyltransferase 1B)
- CPT2 (carnitine palmitoyltransferase 2)
- DGAT1 (diacylglycerol O-acyltransferase 1)
- DGAT2 (diacylglycerol O-acyltransferase 2)
- LIPA (lipase A, lysosomal acid type)
- LIPC (lipase C, hepatic type)
- LIPE (lipase E, hormone sensitive type)
- LIPF (lipase F, gastric type)
- LIPG (lipase G, endothelial type)
- LPL (lipoprotein lipase)
- MGLL (monoglyceride lipase)
- MOGAT1 (monoacylglycerol O-acyltransferase 1)
- MOGAT2 (monoacylglycerol O-acyltransferase 2)
- MOGAT3 (monoacylglycerol O-acyltransferase 3)
- MTTP (microsomal triglyceride transfer protein)
- P4HB (prolyl 4-hydroxylase subunit beta)
- PLB1 (phospholipase B1)
- PNLIP (pancreatic lipase)
- PNLIPRP1 (pancreatic lipase related protein 1)
- PNLIPRP2 (pancreatic lipase related protein 2 (gene/pseudogene))
- PNPLA3 (patatin like domain 3, 1-acylglycerol-3-phosphate O-acyltransferase)
- PNPLA4 (patatin like domain 4, phospholipase and triacylglycerol lipase)
- SLC27A1 (solute carrier family 27 member 1)
